Organism: Homo sapiens
Source: Human Phenotype Ontology gene annotations

Genes with this phenotype in their diseases (2):
- NOTCH3 (notch receptor 3): autosomal recessive cerebral arteriopathy with subcortical infarcts and leukoencephalopathy 1 (OMIM:621295, 1/12)
- SPINK5 (serine peptidase inhibitor Kazal type 5): Netherton syndrome (OMIM:256500, 1/1)

Phenotype: Placenta previa
Implantation of the placenta over or near the internal os of the cervix.
Identifier: HP:0430070
Synonyms: Placenta praevia
Parent terms: is a Abnormal placenta morphology
